# EDROPHONIUM

Organism: Homo sapiens
Source: Probes & Drugs

Targets (7):
- SMN1 (survival of motor neuron 1, telomeric): biochemical pActivity 5.45
- ACHE (acetylcholinesterase (Yt blood group)): inhibitor; biochemical pActivity 6.7; drug target
- BLM (BLM RecQ like helicase): biochemical pActivity 8.6
- CHRM1 (cholinergic receptor muscarinic 1): biochemical pActivity 4.65
- TSHR (thyroid stimulating hormone receptor): biochemical pActivity 4.4
- OPRM1 (opioid receptor mu 1): biochemical pActivity 5.14
- BCHE (butyrylcholinesterase): inhibitor
